Organism: Homo sapiens
Source: miEAA, miRTarBase mature

microRNAs (62):
hsa-miR-219b-3p, hsa-miR-34a-5p, hsa-miR-302f, hsa-miR-764, hsa-miR-3689b-3p, hsa-miR-3689c, hsa-miR-6883-5p, hsa-miR-6847-3p, hsa-miR-4284, hsa-miR-15b-5p, hsa-miR-3919, hsa-miR-6511a-5p, hsa-miR-6847-5p, hsa-miR-7977, hsa-miR-30c-1-3p, hsa-miR-3612, hsa-miR-675-5p, hsa-miR-155-5p, hsa-miR-1247-3p, hsa-miR-4768-3p, hsa-miR-6780a-5p, hsa-miR-30c-2-3p, hsa-miR-6514-3p, hsa-miR-3913-5p, hsa-miR-5196-5p,
hsa-miR-3122, hsa-miR-3165, hsa-miR-24-3p, hsa-miR-650, hsa-miR-4746-3p, hsa-miR-887-5p, hsa-miR-1273h-5p, hsa-miR-3689a-3p, hsa-miR-6788-5p, hsa-miR-3605-5p, hsa-miR-2467-3p, hsa-miR-6779-5p, hsa-miR-30b-3p, hsa-miR-6513-5p, hsa-miR-335-5p, hsa-miR-214-5p, hsa-miR-6799-5p, hsa-miR-4466, hsa-miR-450a-1-3p, hsa-miR-6811-3p, hsa-miR-1910-3p, hsa-miR-4747-5p, hsa-miR-1827, hsa-miR-4493, hsa-miR-9500,
hsa-miR-6499-3p, hsa-miR-4728-5p, hsa-miR-4753-5p, hsa-miR-383-3p, hsa-miR-3123, hsa-miR-149-3p, hsa-miR-363-5p, hsa-miR-6785-5p, hsa-miR-4433a-3p, hsa-miR-6745, hsa-miR-7106-5p, hsa-miR-4649-3p

microRNA set: CYP51A1
